GO term: regulation of circulating fibrinogen levels
Species: Rattus norvegicus
Database: Gene Ontology annotations
Description: Any process that modulates the quantity of fibrinogen circulating in the bloodstream.
Identifier: GO:0044537
Parent terms: is a regulation of biological quality
Child terms with annotated genes: negative regulation of circulating fibrinogen levels (5); positive regulation of circulating fibrinogen levels (1)
Aspect: biological process
Evidence codes: ISO sequence orthology

Genes annotated directly (1):
- Proc (protein C, inactivator of coagulation factors Va and VIIIa): acts upstream of or within, ISO

Further genes annotated to more specific terms (6):
B4galt1 Mir29a Mir29b-3 Mir29b1 Mir29b2 Mir409
